GO Biological Process Annotations 2025
Organism: Homo sapiens
Source: Harmonizome
curated annotations of genes with biological processes

negative regulation of synaptic transmission, GABAergic: STXBP1
  Any process that stops, prevents, or reduces the frequency, rate or extent of GABAergic synaptic transmission, the process of communication from a neuron to another neuron across a synapse using the neurotransmitter gamma-aminobutyric acid (GABA). (Gene Ontology, GO_0032229)
meiotic chromosome condensation: NCAPD2, NCAPD3, NCAPH2
  Compaction of chromatin structure prior to meiosis in eukaryotic cells. (Gene Ontology, GO_0010032)
intracellular oxygen homeostasis: ALAS2, CIAO3, EGLN1, HIF1A, SOD2, WNT7B
urea transport: AQP11, AQP8, SLC14A1, SLC14A2, UPK3A
  The directed movement of urea into, out of or within the cell. Urea is the water-soluble compound H2N-CO-NH2. (Gene Ontology, GO_0015840)
NADP biosynthetic process: NADK
  The chemical reactions and pathways resulting in the formation of nicotinamide-adenine dinucleotide phosphate, a coenzyme involved in many redox and biosynthetic reactions; biosynthesis may be of either the oxidized form, NADP, or the reduced form, NADPH. (Gene Ontology, GO_0006741)
regulation of sphingomyelin catabolic process: ENPP7, PRKCD
  Any process that modulates the frequency, rate or extent of sphingomyelin catabolic process. (Gene Ontology, GO_2000754)
phototransduction, UV: OPN5
regulation of embryonic cell shape: DAG1, SEPTIN7, WDPCP
  Any process that modulates the surface configuration of an embryonic cell. (Gene Ontology, GO_0016476)
negative regulation of cell fate specification: DKK1, FZD7, MESP1
  Any process that restricts, stops or prevents a cell from adopting a specific cell fate. (Gene Ontology, GO_0009996)
pyrimidine nucleoside salvage: TK2, UCKL1
  Any process that generates a pyrimidine nucleoside, one of a family of organic molecules consisting of a pyrimidine base covalently bonded to a sugar ribose, from derivatives of it, without de novo synthesis. (Gene Ontology, GO_0043097)
voluntary musculoskeletal movement: METAP1, VTI1A
  The movement of an organism or part of an organism using mechanoreceptors, the nervous system, striated muscle and/or the skeletal system that can be controlled at will. (Gene Ontology, GO_0050882)
cellular response to salt: DAXX, HNRNPA1, HSF1, MAPK13, ZC3H12A
cardiac endothelial to mesenchymal transition: SEMA3C
regulation of tight junction disassembly: IL1B, MYLK3, TGFB3, TGFBR1
D-amino acid catabolic process: DAO, DDO
  The chemical reactions and pathways resulting in the breakdown of D-amino acids, the D-enantiomers of amino acids. (Gene Ontology, GO_0019478)
regulation of synaptic vesicle clustering: BRSK1, BRSK2, PTEN
  Any process that modulates the frequency, rate or extent of synaptic vesicle clustering. (Gene Ontology, GO_2000807)
motor neuron apoptotic process: FASN
  Any apoptotic process in a motor neuron, an efferent neuron that passes from the central nervous system or a ganglion toward or to a muscle and conducts an impulse that causes movement. (Gene Ontology, GO_0097049)
fasciculation of sensory neuron axon: EPHA3, EPHA4, MEGF8
  The collection of sensory neuron axons into a bundle of rods, known as a fascicle. (Gene Ontology, GO_0097155)
endothelial cell fate commitment: NR2F2, PDPN, PROX1
  The commitment of a cell to an endothelial cell fate and its capacity to differentiate into an endothelial cell. (Gene Ontology, GO_0060839)
negative regulation of renal sodium excretion: SPX
  Any process that decreases the amount of sodium excreted in urine over a unit of time. (Gene Ontology, GO_0035814)
regulation of aldosterone metabolic process: CLCN2
  Any process that modulates the frequency, rate or extent of the chemical reactions and pathways involving aldosterone. (Gene Ontology, GO_0032344)
hepatocyte apoptotic process: BID, CASP6, GSN
  Any apoptotic process in a hepatocyte, the main structural component of the liver. (Gene Ontology, GO_0097284)
positive regulation of telomere capping: HNRNPD, NABP2, RTEL1, TNKS, TNKS2
deoxyribonucleotide catabolic process: DERA, NT5C, NT5M, SAMHD1
  The chemical reactions and pathways resulting in the breakdown of a deoxyribonucleotide, a compound consisting of deoxyribonucleoside (a base linked to a deoxyribose sugar) esterified with a phosphate group at either the 3' or 5'-hydroxyl group of the sugar. (Gene Ontology, GO_0009264)
regulation of receptor catabolic process: DTX3L, HAMP, ITCH, LAPTM5, MTMR2, PTPN1
  Any process that modulates the frequency, rate or extent of receptor catabolic process. (Gene Ontology, GO_2000644)
regulation of serotonin secretion: HTR1A, HTR1B, LILRB1
  Any process that modulates the frequency, rate or extent of the regulated release of serotonin. (Gene Ontology, GO_0014062)
otic placode development: FOXI3
response to phorbol 13-acetate 12-myristate: ADAM15, DEFB104A, MAP4K1, SPHK2
tRNA-guanine transglycosylation: QNG1, QTRT1, QTRT2
negative regulation of myoblast fusion: CFLAR, TMEM182
  Any process that stops, prevents or reduces the frequency, rate or extent of myoblast fusion. (Gene Ontology, GO_1901740)
